Organism: Bos taurus
Source: Gene Ontology annotations
Aspect: biological process
Evidence codes: IBA biological aspect of ancestor; IEA electronic annotation; ISS sequence or structural similarity

Genes annotated directly (3):
- ENC1 (ectodermal-neural cortex 1): involved in, IBA; IEA
- NFE2L2 (NFE2 like bZIP transcription factor 2): involved in, IEA; ISS
- PSME4 (proteasome activator subunit 4): involved in, ISS; IBA

GO term: proteasomal ubiquitin-independent protein catabolic process
The chemical reactions and pathways resulting in the breakdown of a protein or peptide by hydrolysis of its peptide bonds that is mediated by the proteasome but do not involve ubiquitin.
Identifier: GO:0010499
Parent terms: is a proteasomal protein catabolic process
